achondroplasia
Xenopus tropicalis, Alliance of Genome Resources disease annotations

An osteochondrodysplasia that is characterized by short stature caused by rhizomelic shortening of the limbs, characteristic facies with frontal bossing and midface hypoplasia, exaggerated lumbar lordosis, limitation of elbow extension, genu varum, and trident hand and that has material basis in heterozygous mutation in the fibroblast growth factor receptor-3 gene (FGFR3) on chromosome 4p16.3. Achondroplasia results in dwarfism due to the abnormal ossification of cartilage in the long bone.

Identifier: DOID:4480
Synonyms: ACH; achondroplasias; achondroplastic physique; chondrodystrophia; osteosclerosis congenita; skeleton-skin-brain syndrome
Parent terms: is a osteochondrodysplasia; is a Dwarfism
Child terms with annotated genes: pseudoachondroplasia (1); achondrogenesis type IA (1); achondrogenesis type IB (1); achondrogenesis type II (1); SADDAN (1); thanatophoric dysplasia (3)
Evidence codes: IEA electronic annotation

Associated genes (6):
- acan (aggrecan): implicated via orthology, IEA based on Acan (Mmu)
- fgfr3 (fibroblast growth factor receptor 3 (achondroplasia, thanatophoric dwarfism)): implicated via orthology, IEA based on FGFR3 (Hsa), Fgfr3 (Mmu); IEA based on FGFR3 (Hsa)
- nppc (natriuretic peptide C): implicated via orthology, IEA based on Nppc (Mmu)
- npr2 (natriuretic peptide receptor 2): implicated via orthology, IEA based on Npr2 (Mmu)
- pthlh (parathyroid hormone-like hormone): implicated via orthology, IEA based on Pthlh (Mmu)
- spred2 (sprouty related, EVH1 domain containing 2): implicated via orthology, IEA based on Spred2 (Mmu)

Further genes annotated to more specific terms (5):
trip11 col2a1 comp slc26a2 hspg2
